hsa-miR-1277-3p
Homo sapiens, DIANA-TarBase v9

Targets supported by Chimeric fragments (6):
GPAT4 PUM2 HNRNPAB SIN3B SDHC RBM26

Targets supported by Chimeric fragments, PAR-CLIP (1):
- ATP2B4 (ATPase plasma membrane Ca2+ transporting 4)

Targets supported by HITS-CLIP (54):
- AADAT (aminoadipate aminotransferase)
- ALCAM (activated leukocyte cell adhesion molecule)
- ANK2 (ankyrin 2)
- ARHGAP5 (Rho GTPase activating protein 5)
- ARID2 (AT-rich interaction domain 2)
- ATP1B1 (ATPase Na+/K+ transporting subunit beta 1)
- BORCS8-MEF2B (BORCS8-MEF2B readthrough)
- CACNB2 (calcium voltage-gated channel auxiliary subunit beta 2)
- CD47 (CD47 molecule)
- CHD6 (chromodomain helicase DNA binding protein 6)
- CPEB4 (cytoplasmic polyadenylation element binding protein 4)
- CSMD3 (CUB and Sushi multiple domains 3)
- DAGLA (diacylglycerol lipase alpha)
- DCLK1 (doublecortin like kinase 1)
- ENSG00000167807
- ENSG00000284952
- ENTPD6 (ectonucleoside triphosphate diphosphohydrolase 6)
- FBXO28 (F-box protein 28)
- GABRA2 (gamma-aminobutyric acid type A receptor subunit alpha2)
- GCC2 (GRIP and coiled-coil domain containing 2)
- HCN1 (hyperpolarization activated cyclic nucleotide gated potassium channel 1)
- HDX (highly divergent homeobox)
- HHATL (hedgehog acyltransferase like)
- HOOK1 (hook microtubule tethering protein 1)
- IARS2 (isoleucyl-tRNA synthetase 2, mitochondrial)
- IGF1R (insulin like growth factor 1 receptor)
- KLHL4 (kelch like family member 4)
- METTL1 (methyltransferase 1, tRNA methylguanosine)
- MORN1 (MORN repeat containing 1)
- MRPL42 (mitochondrial ribosomal protein L42)
- MYLK (myosin light chain kinase)
- NFYA (nuclear transcription factor Y subunit alpha)
- NTSR2 (neurotensin receptor 2)
- OPA1 (OPA1 mitochondrial dynamin like GTPase)
- PCDH11X (protocadherin 11 X-linked)
- PDK2 (pyruvate dehydrogenase kinase 2)
- PLD3 (phospholipase D family member 3)
- PPT1 (palmitoyl-protein thioesterase 1)
- RAB36 (RAB36, member RAS oncogene family)
- RABGAP1 (RAB GTPase activating protein 1)
- RASAL2 (RAS protein activator like 2)
- RIC1 (RIC1 partner of RAB6A GEF complex)
- RIMBP2 (RIMS binding protein 2)
- SHANK2 (SH3 and multiple ankyrin repeat domains 2)
- SLC25A44 (solute carrier family 25 member 44)
- SLC33A1 (solute carrier family 33 member 1)
- SLC7A1 (solute carrier family 7 member 1)
- SSBP2 (single stranded DNA binding protein 2)
- TENM3 (teneurin transmembrane protein 3)
- TNRC6B (trinucleotide repeat containing adaptor 6B)
- UBR5 (ubiquitin protein ligase E3 component n-recognin 5)
- VPS8 (VPS8 subunit of CORVET complex)
- WDR18 (WD repeat domain 18)
- ZEB2 (zinc finger E-box binding homeobox 2)

Targets supported by HITS-CLIP, PAR-CLIP (1):
- MAP1B (microtubule associated protein 1B)

Targets supported by PAR-CLIP (18):
APBB2, SRSF4, ZCCHC3, BCL2L11, PRPF8, MT-ND4L, CAPZA1, PSMC2, SPIN1, GTF2A1, TMEM107, UBA2, FNDC3A, DGCR2, AKAP11, TXN, EN2, TNFRSF21
